Organism: Homo sapiens
Source: DGIdb

Targets (5):
- CHRNB4 (cholinergic receptor nicotinic beta 4 subunit): TTD
- CHRNA4 (cholinergic receptor nicotinic alpha 4 subunit): agonist; ChEMBL, TTD
- CHRNA2 (cholinergic receptor nicotinic alpha 2 subunit): TTD
- CHRNB2 (cholinergic receptor nicotinic beta 2 subunit): agonist; ChEMBL, TTD
- CHRNA7 (cholinergic receptor nicotinic alpha 7 subunit): TTD

Compound: CYTISINE
